SEPT6
Homo sapiens, Enrichr library BioPlex 2017

Set type: proteins that physically interact with the named protein or belong to its complex
Resource: http://bioplex.hms.harvard.edu/

Genes (16):
SEPTIN5, SEPTIN3, TRIM32, SEPTIN7, SEPTIN11, RAP1GDS1, SEPTIN14, SEPTIN1, SEPTIN8, SEPTIN2, SEPTIN9, SEPTIN10, MRPL12, CDC42EP4, SEPTIN12, SEPTIN4
